Compound: WAY-296814
Species: Homo sapiens
Database: Probes & Drugs

Targets (14):
- RAB9A (RAB9A, member RAS oncogene family): biochemical pActivity 6.3
- LMNA (lamin A/C): biochemical pActivity 4.8
- NFKB1 (nuclear factor kappa B subunit 1): biochemical pActivity 5.78
- MAPT (microtubule associated protein tau): biochemical pActivity 4.53
- FTL (ferritin light chain): biochemical pActivity 4.3
- RELA (RELA proto-oncogene, NF-kB subunit): biochemical pActivity 5.78
- MAPK1 (mitogen-activated protein kinase 1): biochemical pActivity 7.3
- NPC1 (NPC intracellular cholesterol transporter 1): biochemical pActivity 5.85
- NFKB2 (nuclear factor kappa B subunit 2): biochemical pActivity 5.78
- CASP1 (caspase 1): biochemical pActivity 4.5
- LEF: biochemical pActivity 5.0
- SMN1 (survival of motor neuron 1, telomeric): biochemical pActivity 5.2
- ALDH1A1 (aldehyde dehydrogenase 1 family member A1): biochemical pActivity 4.4
- TP53 (tumor protein p53): biochemical pActivity 5.05
